Organism: Homo sapiens
Source: Harmonizome dataset TargetScan Predicted Conserved microRNA Targets
Set type: microRNA
Association: target gene-microRNA associations predicted using conserved miRNA seed sequences
Measurement: association by computational motif search

Genes (230):
UBL3, ANKRD6, ZNF652, DESI1, DNAJC14, LOXHD1, CD226, RIC8B, BAIAP2, DUSP5, GAREM2, CPSF2, SMARCD1, ADGRL3, ZNF436, RANBP17, MYDGF, ZNF609, LTA, MEIS1, MYCL, THRAP3, KSR1, PTGIS, SEC61A1,
FADS6, MYRIP, NRP2, LSP1, FGF11, HOXC4, KCNA7, SLC1A2, SSR3, PDE6D, SOX13, RSAD1, FNDC4, MTCL2, PASD1, TNF, LARS2, EFHC1, XYLT2, TLN2, PSME3, SNTB2, WDR55, MAP2K7, SLC30A2,
SLC13A3, SLC6A17, TMEM151A, TSC22D4, TSPAN18, RCC2, NLN, B4GALT2, DOHH, EPOP, U2SURP, TXLNA, HDAC5, CASK, TEX19, LRRC4B, RAB1B, SYNGR1, PHC3, NEUROD2, PTPRD, FXR2, KDELR1, IGLON5, ZC3H12B,
LRATD2, SOCS1, PTGIR, B4GALT5, C3orf70, GTPBP1, PHC2, RHOG, UBE2L6, FSTL1, FGD5, LOC100130357, NBEA, MLLT6, SRGAP3, AP2A1, MSI1, GSK3B, EIF2S1, MAZ, CCSER1, ANKRD13B, GNB2, PIM1, ARRB1,
FIGNL2, KPNA6, TOX4, FHIP2B, VCP, ATOH8, COA7, GBA1, USP46, DTX1, DMBX1, MBD6, APPBP2, ADGRL1, RABGEF1, SLC25A1, RAB5B, PPP2R5B, WAC, TCF7, GNA11, FBXW2, DNAJB5, MTF1, TAF1,
RARG, CSNK2A1, CASC3, MINK1, AGBL4, TGFBR1, TTC7A, RPP14, MNT, TRABD2B, PARP10, DPP9, ENSA, ZHX3, RGS6, SFXN5, CREBRF, GPAT4, ZNF513, PDK2, SNPH, PRTG, POLDIP2, GPR26, SARM1,
KIF5C, BMF, ITGA9, TAOK2, CACNB1, TCEANC2, CPLX2, AIRIM, PLCG1, KDM6B, KCNK5, GRIK3, RET, FBXL19, BORCS6, NCOR2, USP2, CSMD2, ALX4, ASXL1, SNX1, SYT7, FURIN, CNOT2, SHANK3,
TAMALIN, PRDM7, BRPF1, IGF2BP1, GJC1, SEMA7A, TRAF4, NTN1, PLPP7, EIF4B, DELE1, ATXN7L3, HES7, OTUD5, SLC35C1, MAP3K13, ERF, TMEM63C, MDGA1, WSCD2, POU2F1, NKIRAS2, CHTF8, FBXO41, NAIF1,
NACC1, KCMF1, BMPR1B, WIZ, CUX1, RIOX2, ATP1B4, SYNGAP1, ZCCHC24, CASZ1, PLEKHM3, ANKRD52, FAM135B, C22orf46P, KCNE4, SCD, MLEC, STRN, CBFA2T3, APBA1, RNF144B, ADCY1, CHIC1, ST7L, SLC11A1,
KMT2D, MIDEAS, SLC39A14, CCDC85C, SH3PXD2A

Gene set: hsa-miR-331-3p
Link: http://www.targetscan.org/cgi-bin/targetscan/vert_70/targetscan.cgi?mirg=hsa-miR-331-3p
